Curated Gene Ontology annotations of one organism
Evidence codes: EXP inferred from experiment; IDA direct assay; ISS sequence or structural similarity

extracellular region (cellular component, GO:0005576)
- Q4VRI5 (Phospholipase A2 OS1): located in, IDA PMID:24296315; located in, EXP PMID:7890672
- P83228 (Natriuretic peptide TNP-b): located in, EXP PMID:15652496
- Q45Z47 (Phospholipase A2 OS2): located in, EXP PMID:7890672
- Q7LZG2 (Phospholipase A2 taicatoxin): located in, EXP PMID:1485334; located in, EXP PMID:1373076
- Q3I5F4 (Venom nerve growth factor): located in, EXP PMID:21801740
- B5G6G8 (Scuwaprin-a): located in, ISS
- P83225 (Natriuretic peptide TNP-a): located in, EXP PMID:15652496
- P0CB06 (Short neurotoxin 2): located in, EXP PMID:8672493
- Q45Z11 (Short neurotoxin 1): located in, EXP PMID:8672493

response to cold (biological process, GO:0009409)
- Q4VRH8 (HSP70): involved in, ISS

response to heat (biological process, GO:0009408)
- Q4VRH8: involved in, ISS

venom-mediated disruption of cell wall in another organism (biological process, GO:0044278)
- B5G6G8: involved in, ISS

venom-mediated vasodilation (biological process, GO:0044551)
- Q4VRI5: involved in, IDA PMID:24296315

A2-type glycerophospholipase activity (molecular function, GO:0004623)
- Q4VRI5: enables, EXP PMID:24296315

L-amino-acid oxidase activity (molecular function, GO:0001716)
- Q4JHE3 (L-amino-acid oxidase): enables, ISS

metalloendopeptidase inhibitor activity (molecular function, GO:0008191)
- Q3I5F4: enables, ISS

toxin activity (molecular function, GO:0090729)
- Q4VRI5: enables, IDA PMID:24296315

Organism: Oxyuranus scutellatus scutellatus
